Therapeutic Target Database, patented-recorded target

Drugs by highest clinical status
Patented: PMID29671355-Compound-45a (inhibitor); PMID29671355-Compound-56 (inhibitor); PMID29671355-Compound-67 (inhibitor); PMID29671355-Compound-31 (inhibitor); PMID29671355-Compound-21 (inhibitor); PMID29671355-Compound-62 (inhibitor); PMID29671355-Compound-43 (inhibitor); PMID29671355-Compound-25 (inhibitor)
Investigative: TMP269 (inhibitor)

Function: Gives a tag for epigenetic repression and plays an important role in transcriptional regulation, cell cycle progression and developmental events. Histone deacetylases act via the formation of large multiprotein complexes. Involved in muscle maturation by repressing transcription of myocyte enhancer factors such as MEF2A, MEF2B and MEF2C. During muscle differentiation, it shuttles into the cytoplasm, allowing the expression of myocyte enhancer factors. May be involved in Epstein-Barr virus (EBV) latency, possibly by repressing the viral BZLF1 gene. Positively regulates the transcriptional repressor activity of FOXP3. Responsible for the deacetylation of lysine residues on the N-terminal part of the core histones (H2A, H2B, H3 and H4).
EC number: EC 3.5.1.98
Class: Carbon-nitrogen hydrolase
Synonyms: Histone deacetylase 7A; HDAC7A; HD7a; HD7
Gene: HDAC7
Target: Histone deacetylase 7 (HDAC7)
